Set: Influenza A virus (A/New York/392/2004(H3N2)) nonstructural protein 1 (gene: NS1)
Species: Homo sapiens
Database: Enrichr library Virus-Host PPI P-HIPSTer 2020
Set type: human proteins that interact, or are predicted to interact, with a virus or viral protein
Resource: http://phipster.org/

Genes (22):
RAD23B, YWHAQ, STAT3, STAT1, YWHAB, TERF2, YWHAH, TPM1, TERF1, YWHAG, SPTBN1, SFN, CTNNB1, SRC, YWHAZ, MEF2A, APP, BRCA1, GRB2, CHD1, ARHGEF4, YWHAE
